CHMP7
Homo sapiens, miEAA, miRTarBase mature

microRNAs (4):
- hsa-miR-484
- hsa-miR-505-5p
- hsa-miR-15b-5p
- hsa-miR-26b-5p
